Organism: Sus scrofa
Source: Gene Ontology annotations
Aspect: molecular function
Evidence codes: IBA biological aspect of ancestor; IEA electronic annotation

Genes annotated directly (4):
- PLEKHA2 (pleckstrin homology domain containing A2): enables, IBA; IEA
- SESTD1 (SEC14 and spectrin domain containing 1): enables, IBA
- DAPP1 (dual adaptor of phosphotyrosine and 3-phosphoinositides 1): enables, IBA; IEA
- PLEKHA4 (pleckstrin homology domain containing A4): enables, IBA; IEA

Genes annotated directly: enables, IEA (15):
- OBSCN (obscurin, cytoskeletal calmodulin and titin-interacting RhoGEF)
- MAPKAP1 (MAPK associated protein 1)
- PLA2G4E (phospholipase A2 group IVE)
- NCF1 (neutrophil cytosolic factor 1)
- HIP1 (huntingtin interacting protein 1)
- HIP1R (huntingtin interacting protein 1 related)
- ARAP3 (ArfGAP with RhoGAP domain, ankyrin repeat and PH domain 3)
- PLEK2 (pleckstrin 2)
- MYO1G (myosin IG)
- FCHSD2 (FCH and double SH3 domains 2)
- RS1 (retinoschisin 1)
- KIF16B (kinesin family member 16B)
- COMMD1 (copper metabolism domain containing 1)
- RAG2 (recombination activating 2)
- PHLDA3 (pleckstrin homology like domain family A member 3)

GO term: phosphatidylinositol-3,4-bisphosphate binding
Binding to phosphatidylinositol-3,4-bisphosphate, a derivative of phosphatidylinositol in which the inositol ring is phosphorylated at the 3' and 4' positions.
Identifier: GO:0043325
Parent terms: is a phosphatidylinositol bisphosphate binding
